GO term: proton-dependent oligopeptide secondary active transmembrane transporter activity
Species: Sus scrofa
Database: Gene Ontology annotations
Description: Enables the transfer of a oligopeptide from one side of a membrane to the other, up its concentration gradient. The transporter binds the solute and undergoes a series of conformational changes. Transport works equally well in either direction and is driven by proton movement.
Identifier: GO:0005427
Synonyms: proton-dependent oligopeptide transporter activity
Parent terms: is a secondary active transmembrane transporter activity
Aspect: molecular function
Evidence codes: IEA electronic annotation

Genes annotated directly (1):
- CDH17 (cadherin 17): enables, IEA
